Organism: Homo sapiens
Source: Harmonizome

## rrna export from nucleus
The directed movement of rRNA from the nucleus to the cytoplasm; the rRNA is usually in the form of ribonucleoproteins. (Gene Ontology, GO_0006407)
Genes: RPSA, TSC1

## regulation of dermatome development
Any process that modulates the rate, frequency, or extent of the progression of the dermatome over time, from its initial formation to the mature structure. The dermatome is the portion of a somite that will form skin. (Gene Ontology, GO_0061183)
Genes: SFRP2, WNT1, WNT3A, WNT4

## actin filament uncapping
The removal of capping protein from the end of actin filaments to free the ends for addition, exchange or removal of further actin subunits. (Gene Ontology, GO_0051695)
Genes: CARMIL1

## dolichol metabolic process
The chemical reactions and pathways involving dolichols, any 2,3-dihydropolyprenol derived from four or more linked isoprene units. (Gene Ontology, GO_0019348)
Genes: DPAGT1, DPM1, DPM2, SRD5A3

## regulation of apolipoprotein binding
Any process that modulates the frequency, rate or extent of apolipoprotein binding. (Gene Ontology, GO_2000656)
Genes: MAPK3

## schwann cell development
The process aimed at the progression of a Schwann cell over time, from initial commitment of the cell to a specific fate, to the fully functional differentiated cell. Schwann cells are found in the peripheral nervous system, where they insulate neurons and axons, and regulate the environment in which neurons function. (Gene Ontology, GO_0014044)
Genes: CDK5, LAMB2, MED12, NF1

## udp-glucuronate metabolic process
The chemical reactions and pathways involving UDP-glucuronate, a substance composed of glucuronic acid in glycosidic linkage with uridine diphosphate. (Gene Ontology, GO_0046398)
Genes: CSGALNACT1, SLC35D1, UGDH, UGP2

## myotome development
The progression of the myotome over time, from its formation to the mature structure. The myotome is the portion of the somite that will give rise to muscle. (Gene Ontology, GO_0061055)
Genes: SIX1, SIX4, WDR19

## auditory receptor cell development
The process whose specific outcome is the progression of an auditory receptor cell over time, from its formation to the mature structure. Cell development does not include the steps involved in committing a cell to a specific fate. (Gene Ontology, GO_0060117)
Genes: FGFR1, LRTOMT, SLC4A7, TMC1

## corneocyte development
The process whose specific outcome is the progression of the corneocyte over time, from its formation to the mature structure. A corneocyte is the last stage of development of a keratinocyte where the keratinocyte flattens, loses its nucleus and eventually delaminates from the epidermis. (Gene Ontology, GO_0003335)
Genes: DNASE1L2

## ectoderm and mesoderm interaction
A cell-cell signaling process occurring between the two gastrulation-generated layers of the ectoderm and the mesoderm. (Gene Ontology, GO_0007499)
Genes: TP63

## putamen development
The progression of the putamen over time from its initial formation until its mature state. The putamen is the lens-shaped basal ganglion involved with control of voluntary movement in the brain. (Gene Ontology, GO_0021758)
Genes: FOXP2

## diphosphate metabolic process
The chemical reactions and pathways involving diphosphate, the anion or salt of diphosphoric acid. (Gene Ontology, GO_0071344)
Genes: PPA1, PPA2

## complement component c5a signaling pathway
A series of molecular signals generated as a consequence of a the C5a component of the complement pathway binding to a complement receptor, and ending with regulation of a downstream cellular process. C5a is a peptide derived from the C5 complement factor. (Gene Ontology, GO_0038178)
Genes: C5AR1

## negative regulation of fermentation
Any process that stops, prevents or reduces the frequency, rate or extent of fermentation. (Gene Ontology, GO_1901003)
Genes: CAVIN3

## positive regulation of intermediate filament depolymerization
Any process that activates or increases the frequency, rate or extent of intermediate filament depolymerization. (Gene Ontology, GO_0030844)
Genes: NES

## d-alanine metabolic process
The chemical reactions and pathways involving D-alanine, the D-enantiomer of the amino acid alanine, i.e. (2R)-2-aminopropanoic acid. (Gene Ontology, GO_0046436)
Genes: DAO

## lateral semicircular canal development
The progession of the lateral semicircular canal from its initial formation to the mature structure. (Gene Ontology, GO_0060875)
Genes: GLI3

## l-lysine metabolic process
The chemical reactions and pathways involving L-lysine, the L-enantiomer of (S)-2,6-diaminohexanoic acid, i.e. (2S)-2,6-diaminohexanoic acid. (Gene Ontology, GO_0046440)
Genes: AADAT, AASS, DLST, PIPOX

## cap mrna methylation
Methylation of the 2'-O-ribose of the first or second transcribed nucleotide of a 5'-capped mRNA. (Gene Ontology, GO_0036451)
Genes: CMTR1, CMTR2

## urinary bladder development
The process whose specific outcome is the progression of the urinary bladder over time, from its formation to the mature structure. The urinary bladder is an elastic, muscular sac situated in the anterior part of the pelvic cavity in which urine collects before excretion. (Gene Ontology, GO_0060157)
Genes: MYOCD, RBP4, TP63, UPK3A, WNT5A

## nephrogenic mesenchyme development
The biological process whose specific outcome is the progression of a nephrogenic mesenchyme from an initial condition to its mature state. This process begins with the formation of nephrogenic mesenchyme and ends with the mature structure. Nephrogenic mesenchyme is the tissue made up of loosely connected mesenchymal cells in the nephron. (Gene Ontology, GO_0072076)
Genes: FOXD1

## nlrp3 inflammasome complex assembly
The aggregation, arrangement and bonding together of a set of components to form the NLRP3 inflammasome complex, occurring at the level of an individual cell. (Gene Ontology, GO_0044546)
Genes: NLRP3

## centriole elongation
The centrosome organization process by which a centriole increases in length as part of the process of replication. (Gene Ontology, GO_0061511)
Genes: C2CD3

## nitrobenzene metabolic process
The chemical reactions and pathways involving nitrobenzene (nitrobenzol), a derivative of benzene with an NO2 group attached to the ring. It is a yellow aromatic liquid used in perfumery and manufactured in large quantities in the preparation of aniline. (Gene Ontology, GO_0018916)
Genes: GSTM1, GSTM2, GSTM3, GSTM4

## skin epidermis development
Genes: KDF1

## post-embryonic digestive tract morphogenesis
The process, occurring during the post-embryonic phase, by which the anatomical structures of the digestive tract are generated and organized. The digestive tract is the anatomical structure through which food passes and is processed. (Gene Ontology, GO_0048621)
Genes: NKX2-3

## regulation of polyamine biosynthetic process
Any process that modulates the frequency, rate or extent of polyamine biosynthesis. Polyamine biosynthesis is the chemical reactions and pathways resulting in the formation of polyamines, any organic compound containing two or more amino groups. (Gene Ontology, GO_0010967)
Genes: PAOX

## maintenance of dna repeat elements
Any process involved in sustaining the fidelity and copy number of DNA repeat elements. (Gene Ontology, GO_0043570)
Genes: AXIN2, MSH2, MSH3, MSH6, TCF7L2

## hydroxylysine metabolic process
The chemical reactions and pathways involving hydroxylysine (5-hydroxy-2,6-diaminohexanoic acid), a chiral alpha-amino acid. Hydroxylysine is found in collagen and commonly has galactose and then glucose added sequentially by glycosyltransferases. (Gene Ontology, GO_0046946)
Genes: PLOD1


Collection: GO Biological Process Annotations 2015
